Organism: Rattus norvegicus
Source: Gene Ontology annotations
Aspect: molecular function
Evidence codes: IEA electronic annotation; ISO sequence orthology

Genes annotated directly (1):
- Sqor: enables, IEA; ISO

GO term: glutathione-dependent sulfide quinone oxidoreductase activity
Catalysis of the reaction: a quinone + glutathione + H+ + hydrogen sulfide = a quinol + S-sulfanylglutathione.
Identifier: GO:0106436
Parent terms: is a oxidoreductase activity, acting on a sulfur group of donors, quinone or similar compound as acceptor
